# endochondral bone growth

Organism: Canis lupus familiaris
Source: Gene Ontology annotations
Aspect: biological process
Evidence codes: IEA electronic annotation

The increase in size or mass of an endochondral bone that contributes to the shaping of the bone.

Genes annotated directly (2):
- DDR2 (discoidin domain receptor tyrosine kinase 2): involved in, IEA
- EVC (EvC ciliary complex subunit 1): involved in, IEA

Further genes annotated to more specific terms (6):
ATF2 CER1 NPPC NPR2 SOX9 STC1

Identifier: GO:0003416
Parent terms: is a bone growth
Child terms with annotated genes: growth plate cartilage development (6)
